ZFHX3 (zinc finger homeobox 3)
Homo sapiens, ChEA3 tissue library, lymphatic

Content: genes co-expressed with the factor in samples of this tissue

Co-expressed genes (300):
STUM SP8 FOXB2 SKOR2 CEACAMP6 CEACAMP8 NUTF2P3 ZIC5 CEACAMP7 CEACAMP9 RP11-21G15.1 FEZF2 RP11-43P8.2 RP11-341A11.3 RP11-9G10.1 RP5-1166A24.1 VWF RP11-554D15.2 RP11-477L16.2 RP11-731D1.3 MEGF6 RP11-95P9.1 RP6-191P20.3 SNRPBP1 KCNIP1
FBXO39 NOVA2 RPL12P24 RPL17P17 ANKRD30BL RP11-731D1.1 UBE2CP3 RP11-280O24.3 DDI1 RP11-861L17.2 LYVE1 MYLK2 AC104650.1 RP11-72K17.1 GSG1L RFPL4A MOV10L1 TIE1 RP11-592H6.3 GNA14 BACE2 RPL35AP22 RP3-525L6.2 RP11-758I14.2 AC006499.2
RP11-21M7.2 MMRN1 TXNDC5 RAB43P1 RP11-321E8.8 AFAP1L1 SPHK1 CRISP2 ACVRL1 PTPRE GNAT3 AL137164.1 GNS FLT4 PPP1R1AP1 GXYLT1P3 NDUFB4P2 MSMP NDRG4 RP1-106C24.1 AC013286.1 HSD3BP5 LAMB2 ABCA4 PTGFRN
RELN WIPI1 EPHB4 GSTM3P2 PSG10P RP11-126O22.11 RP11-345I18.1 RP11-60E8.4 GRPEL2 SLC45A4 RP11-560O20.1 RP11-487E1.2 CEACAMP4 MYH10 KBTBD11 UNGP3 RP11-465I4.3 TRPC6 NUTF2P5 KRT18P12 RP11-390P2.2 PHB1P2 FSCN1 RP11-299L17.1 RBM17P2
PHACTR2 RP4-630J13.1 PIEZO2 F2RL1 TBC1D8 ATP6V1A OSTCP8 RPS29P22 EFEMP1 RP11-403D15.1 PALD1 KALRN FAM174B OR3D1P TMEM132A ELOBP4 THBS1 RP11-45H22.2 RPS20P31 RP11-713H12.2 MRC1 HMGN1P33 RP11-356I18.1 LAMA4 ARRB1
GJD3 KLHL3 CTD-2372A4.1 RP11-87N3.6 RP11-178C3.8 CLDN5 RP11-11A5.1 PLSCR4 PDE2A MTND4LP9 PPFIBP1 RP11-108M11.3 RP11-45M22.4 ALDH1A1 BMS1P13 TENM3 SNRPGP12 CH17-8C20.4 RP11-126O22.10 TEKT1 PSG7 CTD-2183H9.7 FZD4 RPL7L1P4 RP11-146D12.6
RP11-327I22.3 YAP1P2 PKHD1L1 CYP2AC1P LIMS4 MID2 NTN4 RP11-86K22.1 RBM17P3 MRGPRX4 RNF133 NOX4 ATP9A RP11-340C20.3 RP11-1029M24.4 EFNA5 SNX18P5 PARD6G PPEF2 GXYLT1P5 AC005086.3 PGM2L1 RP11-544M22.13 PSG11 PPM1F
TBC1D16 RPS6KA2 MAGI1 RP1-85D24.1 PRSS48 PROX1 FZD9 CYP26C1 P4HA3 RPP25 NDUFA9P1 FLNB RNF152 RP11-712L6.8 RP3-422G23.3 TLL1 JUP TFF3 TGFBRAP1 CYP51A1P3 SLC5A4 RP11-613M10.8 CR848007.5 PSG5 PCDHGB4
STON2 CHCHD2P11 CDC42EP5 TAF9BP2 AC093162.3 QRICH2 AC109631.1 RP11-17G11.1 ABCG1 GALNT18 DOCK9 ARHGAP29 ZNF704 CTNNB1 YY1P1 HEY1 IL6ST LMBR1 TMEFF1 SCARF1 FABP9 TFPI AC018696.1 PLA2R1 THEM6
HSPG2 BMP2 TNFRSF11A ADAM3B NALCN AC008264.4 BMP6 MEX3D AC003080.4 ATRN CTB-159G17.4 KIF26A PLA2G4C CHST7 PGAP4 RP11-142C4.5 RP11-342L8.2 KLHL4 ZNF521 PTPRK HTR7P1 ZNF697 HCG4P5 THSD7A SPTBN1
LAMC1 BLZF2P CTNND1 KANK3 MICAL2 SERAC1 CTNNA1 RPL7L1P12 RP11-155N3.4 YES1 IGKV1OR2-2 ILF2P1 RP1-66H9.1 TIPE3 BX842568.4 NBAS PXDN ITGB3 USP22 CHST15 ZNF792 AC006499.4 SH3TC2 DCHS1 ZNF123P
RP11-386M24.5 C12orf71 ATP5PDP3 FAM106DP CPT1A TAL1 CTD-2375G15.1 TMEM204 SHE CTD-2146O16.1 DENND11 CD151 ARHGEF12 FABP5P4 COL4A1 RP11-8L18.3 GAPDHP33 SNTB2 FLRT2 ZBTB46 ANKRD26P4 GNG11 RP11-180P8.5 ABCD1P5 OR10V2P
